# E2F7 (E2F transcription factor 7)

Organism: Homo sapiens
Source: ChEA3 tissue library, colon
Content: genes co-expressed with the factor in samples of this tissue

Co-expressed genes (300):
DTL, SASS6, RFC3, KIF23, CIP2A, EXO1, ARHGAP11A, RUVBL1, CKAP2L, RFWD3, SHCBP1, RUMY4, MCM10, TPX2, WDR3, TICRR, WDR43, DDX31, ORC1, MED1, BUB1B, PAICS, POLR3G, MCMBP, SACS,
NEIL3, HNRNPR, KIF18A, PPAT, PRIM1, NCAPG, C4orf46, RAD54B, WASF1, DEPDC1, PSMD14, RAD54L, NUCLEOLIN, SKA3, CDC7, GINS1, PLK4, HS6ST2, TAF1A, DCLRE1B, INCENP, MTHFD1L, BLM, POP1, FANCA,
FANCI, SMIM13, KNSTRN, CCNJ, OTUD6B, KDM4D, NUP93, ANP32E, SCML2, PWP1, CCNB1, ZNF280C, MAD2L1, EARS2, URB2, DIAPH3, LDHB, TTI1, ABHD10, TTC27, NUDCD1, KPNB1, EME1, SERBP1, SUV39H2,
AADAT, CDK2, POLE3, MELK, RFC4, IPO5, MCTS2, TIMELESS, CEP55, IPO9, FAF2, ESPL1, NCAPH, QSER1, UHRF1, HAUS6, DDIAS, MSH6, DDX10, CHAF1A, GTPBP4, NAA15, PAX9, CDC6, CDCA5,
HEATR1, E2F3, NLE1, GTF3C4, DLX1, PRC1, FIP1L1, CLSPN, HOXC13, SSX2IP, EMC1, AC021106.1, GMPS, STIL, HSDL1, TIPIN, PARP2, TTF1, MCM2, NAA25, SF3B3, EXOSC9, RRM1, KIAA1586, WDR75,
SMNDC1, SETD7, CCT3, PA2G4, FEN1, NUDT5, ANKRD61, ERCC3, EZH2, CENPO, DCAF13, WDCP, GTSE1, ZWILCH, PDCD11, TAF1B, XPO5, RP11-296E7.1, NANP, RP11-381E24.1, DEPDC1B, DCBLD2, RCC1, BIRC5, MCIDAS,
KICS2, CENPF, CHEK1, CBX2, RUMY3, USP27X, NUF2, NUSAP1, ERCC6L, PSRC1, TOPBP1, NAT10, TLCD5, AC004383.3, CPAP, NEMP1, XPOT, NCAPG2, KPNA2, PBK, HEATR6, KPNA3, C18orf54, MND1, TSR1,
CACYBP, BUB1, SIX4, UTP15, CDCA4, EBNA1BP2, BLMH, PHF6, RRP15, AC073415.2, GOLGA8K, POLR1G, GRPEL2, MKI67, TRIM37, SUPT16H, FANCB, TUBGCP3, KIF14, POLR1A, STMN1, KIF20A, DNAJC9, SGO2, G2E3,
AHCTF1, MCM4, KIF18B, AMER1, DCAF1, DSCC1, ACACA, JADE3, KIF2C, AASDHPPT, FRAS1, PCGF6, POLR1B, CDCA2, RPRD1A, RAD23B, NME1, UBFD1, DHX37, INTS7, SF3A3, HROB, MTBP, TRAP1, PSMC3IP,
RPF2, CNOT9, DHX33, ARHGAP29, CHRNA5, DDX46, LYAR, PFAS, UBQLN1, ZNF367, CAD, TMEM237, AC004381.6, AGPAT5, GARS1, RAD51AP1, KIF24, ZBTB39, USP13, FUBP1, POLR3D, NUP188, TCOF1, FOXM1, NAA50,
TAF5, TSLIG3A, NOP14, TTK, RRH, LRIT3, ABRAXAS2, GAPDHP22, MSANTD4, XRCC6, TASOR2, RACGAP1, FRMD5, PUS7, NCAPD3, FXR1, ZBTB24, RIOK1, MATR3, CENPA, NUP160, ANKRD40, KIFC1, GRPEL1, PTPN11,
PLK1, PSMD12, ABCF2, ARHGAP19, TAF2, GEMIN5, CDC25A, TXNRD3, CCNA2, MSANTD3, UTP4, CDK1, GINS2, CKAP2, LARS1, RP11-365F18.6, NALF2, FAM171B, ASF1B, CCT8, RAN, CCDC34, TYW3, SUV39H1, SLC35B4
